angiotensin III signaling pathway
Homo sapiens, Rat Genome Database Pathway Ontology annotations

Angiotensin III is derived from angiotensin II through the action of aminopeptidase A and in turn is cleaved by aminopeptidase N to generate angiotensin IV. Angiotensin III appears to function in a manner similar to angiotensin II. It plays a role in vasoconstriction and the control of arterial blood pressure. Angiotensin III may be the effective angiotensin peptide in the central nervous system.

Identifier: PW:0000457
Parent terms: is a angiotensin signaling pathway
Child terms with annotated genes: angiotensin III signaling pathway via AT1 receptor (1); angiotensin III signaling pathway via AT2 receptor (2)
Evidence codes: ISO sequence orthology; TAS traceable author statement

Genes annotated directly (4):
- AGT (angiotensinogen): ISO PMID:11295571
- AGTR1 (angiotensin II receptor type 1): ISO PMID:11295571
- AGTR2 (angiotensin II receptor type 2): ISO PMID:11295571
- ENPEP (glutamyl aminopeptidase): TAS PMID:15638741
